GO term: histone H3K4 trimethyltransferase activity
Species: Xenopus tropicalis
Database: Gene Ontology annotations
Description: Catalysis of the reaction: L-lysyl4-[histone H3] + 3 S-adenosyl-L-methionine = 2 H+ + N6,N6-trimethyl-L-lysyl4-[histone H3] + 3 S-adenosyl-L-homocysteine. This reaction is the successive addition of three methyl groups to the unmethylated lysine residue at position 4 of histone H3, producing histone H3K4me3.
Identifier: GO:0140999
Synonyms: histone H3K4 trimethylase activity; histone lysine N-trimethyltransferase activity (H3-K4 specific)
Parent terms: is a histone H3K4 methyltransferase activity
Aspect: molecular function
Evidence codes: IEA electronic annotation

Genes annotated directly: enables, IEA (5):
- setd1a (SET domain containing 1A)
- setd1b (SET domain containing 1B)
- smyd1 (SET and MYND domain containing 1)
- smyd2 (SET and MYND domain containing 2)
- smyd3 (SET and MYND domain containing 3)
